Opitz GBBB Syndrome, X-Linked
Homo sapiens, DisGeNET, all sources

UMLS: C2936904
Class: Disease or Syndrome

Score 0.3 or more (1):
MID1

Score below 0.1, mostly text-mined (78):
MID2 AKT1 KLK3 BMP2 PTPA TP53 RUNX2 DLX3 EGFR EPHB2 ERCC1 ERCC2 F3 FRA16D GABPA GPC3 HK2 HMGB1 HMOX1 IBSP IGBP1 IGF2 ITGA3 JAG2 JAK2
MEFV MGMT MMP9 MTHFR MTX1 MYC NFE2L2 SERPINF1 PIK3CA PIK3CB PIK3CD PIK3CG PLAG1 PPP2CA PRKAA1 PRKAA2 PRKAB1 MAPK1 PROS1 RAG1 RFPL1 MAP3K7 NR2C2 UBE2V1 CXCR4
COIL TP63 TMSB10 NPEPPS KEAP1 CTCF TOPBP1 SPECC1L SMUG1 PSAT1 TRIM17 SHC3 SOX18 HERC6 MID1IP1 PIF1 CD276 CALN1 AFAP1-AS1 ASXL1 PEDS1 PEDS1-UBE2V1 MIR106A MIR211 MIR367
MIR592 MIR675 CCAT2
